Gene set: PMC5728719-elife-28415-fig2-data1.xlsx-15 Leader V 13 Trailer DE dn-Name
Species: Homo sapiens
Database: Enrichr library Rummagene signatures
Study: PMC5728719
Set type: gene sets mined from supplementary tables of open-access papers
Resource: https://rummagene.com/

Labelled down (158):
ABI3BP, ABLIM2, ADAM8, ADAMTS2, ADAMTS7, ADCY8, ALOX5AP, ANKRD60, ANXA13, ARMC3, ASB11, ASTN1, BFSP2, C1S, CABP7, CALCA, CATSPERE, CCDC170, CDH10, CDH7, CFAP184, CFAP65, COL7A1, COL9A1, COL9A3,
COLQ, CRHR1, CRNN, CSGALNACT1, CSMD1, CYP17A1, DACT2, DHRS9, DMRT3, DRAXIN, EDNRB, EPHX4, ERP27, FABP7, FRS3, FYB2, GABRA5, GAD2, GAL3ST1, GALNT6, GBE1, GDF10, GJB1, GOLPH3L, GPRIN3,
GRIA3, GRIN3A, HABP2, HEBP2, HIVEP2, HNF1A, HPSE, IFITM2, IFITM3, IL13RA2, IQSEC3, ITGA2, ITPK1, JAKMIP1, KCNJ15, KCNJ8, KIAA0513, KLHL1, LGALS2, LGR6, LINC02210-CRHR1, LMX1A, LRIG1, MAMDC2, MAP3K19,
MBP, MCMDC2, MLC1, MOXD1, MSLN, MSS51, MUC13, MYL4, MYO1H, MYO7A, MYRIP, NAALAD2, NAV3, NDP, NEU4, NEURL1, NINJ2, NIPAL1, NOG, NOX3, NR4A2, NYX, OTOGL, P2RY4, PAPPA,
PAQR7, PAX3, PCGF5, PGAP3, PIK3AP1, PLP1, PLXNA4, POLR3G, PPEF1, PPM1L, PSCA, PSTPIP2, PTPN6, PTPRQ, RANBP3L, RAP1GAP2, RBPJL, RDH8, RIPK4, RNF213, RPRML, RTN4R, SACK1A, SACK1G, SCIN,
SCUBE2, SEMA7A, SEZ6L, SHISA3, SHOC1, SLC15A2, SLC16A8, SLC6A11, SLC6A5, SMPD3, SNX18, SOX10, SOX13, SRGN, STK32A, TAFA5, TAL2, TDRD6, THSD1, TMEM116, TMPRSS13, TRPC3, TRPC7, TRPM3, TRPV4,
UBXN11, UNC93A, USF1, USP13, VIL1, VWC2, WNT7B, ZIC1
